GO term: cellular response to chemokine
Species: Sus scrofa
Database: Gene Ontology annotations
Description: Any process that results in a change in state or activity of a cell (in terms of movement, secretion, enzyme production, gene expression, etc.) as a result of a chemokine stimulus.
Identifier: GO:1990869
Parent terms: is a cellular response to cytokine stimulus; is a response to chemokine
Child terms with annotated genes: chemokine-mediated signaling pathway (56)
Aspect: biological process
Evidence codes: IBA biological aspect of ancestor; IEA electronic annotation

Genes annotated directly (1):
- LRCH1 (leucine rich repeats and calponin homology domain containing 1): involved in, IBA; IEA

Genes annotated directly: involved in, IEA (7):
- RHOA (ras homolog family member A)
- DOCK8 (dedicator of cytokinesis 8)
- DUSP1 (dual specificity phosphatase 1)
- WNK1 (WNK lysine deficient protein kinase 1)
- CXCL12 (C-X-C motif chemokine ligand 12)
- FOXC1 (forkhead box C1)
- SLC12A2 (solute carrier family 12 member 2)

Further genes annotated to more specific terms (53):
- TFF2 (trefoil factor 2)
- ACKR4 (atypical chemokine receptor 4)
- CCL14 (C-C motif chemokine ligand 14)
- CCL25 (C-C motif chemokine ligand 25)
- CXCL11 (C-X-C motif chemokine ligand 11)
- ACKR2 (atypical chemokine receptor 2)
- CCL2 (chemokine (C-C motif) ligand 2)
- SH2B3 (SH2B adaptor protein 3)
- CCR9 (C-C motif chemokine receptor 9)
- CCR3 (C-C motif chemokine receptor 3)
- CCL4 (C-C motif chemokine ligand 4)
- ENTREP1 (endosomal transmembrane epsin interactor 1)
- ACKR1 (atypical chemokine receptor 1)
- ARRB2 (arrestin beta 2)
- CCR5 (C-C motif chemokine receptor 5)
- CXCR5 (C-X-C motif chemokine receptor 5)
- CCRL2 (C-C motif chemokine receptor like 2)
- WBP1L (WW domain binding protein 1 like)
- CCL19 (C-C motif chemokine ligand 19)
- CCL11 (chemokine (C-C motif) ligand 11)
- GPR75 (G protein-coupled receptor 75)
- CCL16 (C-C motif chemokine ligand 16)
- CCL22 (C-C motif chemokine ligand 22)
- JAK2 (Janus kinase 2)
- CCL3L1 (chemokine (C-C motif) ligand 3-like 1)
- LOC100515345 (C-X-C chemokine receptor type 2)
- STAT5A (signal transducer and activator of transcription 5A)
- THPO (thrombopoietin)
- CCR10 (C-C motif chemokine receptor 10)
- CCR1 (C-C motif chemokine receptor 1)
- CCL8 (chemokine (C-C motif) ligand 8)
- LOC100124654 (C-X-C chemokine receptor type 2)
- XCL1 (chemokine (C motif) ligand 1)
- MPL (MPL proto-oncogene, thrombopoietin receptor)
- CCR2 (C-C motif chemokine receptor 2)
- XCR1 (X-C motif chemokine receptor 1)
- ACKR3 (atypical chemokine receptor 3)
- GPR25 (G protein-coupled receptor 25)
- CCR8 (C-C motif chemokine receptor 8)
- CCR7 (C-C motif chemokine receptor 7)
- A0A5G2QVF6
- CXCR6 (C-X-C motif chemokine receptor 6)
- CCR6 (C-C motif chemokine receptor 6)
- PTK2B (protein tyrosine kinase 2 beta)
- GPR35 (G protein-coupled receptor 35)
- MAS1 (MAS1 proto-oncogene, G protein-coupled receptor)
- CXCR4 (C-X-C motif chemokine receptor 4)
- CCL26 (C-C motif chemokine ligand 26)
- CXCR3 (C-X-C motif chemokine receptor 3)
- CX3CR1 (C-X3-C motif chemokine receptor 1)
- BDKRB2 (bradykinin receptor B2)
- CCL5 (C-C motif chemokine ligand 5)
- CCR4 (C-C motif chemokine receptor 4)
